Organism: Mus musculus
Source: miEAA, miRTarBase mature

microRNAs (1):
mmu-miR-324-3p

microRNA set: Epb4.1l2
